Organism: Homo sapiens
Source: miEAA, miRTarBase mature

microRNAs (62):
- hsa-miR-6731-5p
- hsa-miR-3665
- hsa-miR-518c-5p
- hsa-miR-378h
- hsa-miR-152-3p
- hsa-miR-6746-5p
- hsa-miR-3666
- hsa-miR-652-3p
- hsa-miR-449b-5p
- hsa-miR-422a
- hsa-miR-3937
- hsa-miR-331-3p
- hsa-miR-6510-5p
- hsa-miR-4449
- hsa-miR-34a-5p
- hsa-miR-378f
- hsa-miR-8085
- hsa-miR-454-3p
- hsa-miR-6852-5p
- hsa-miR-6765-3p
- hsa-miR-449a
- hsa-miR-19b-3p
- hsa-miR-4295
- hsa-miR-378b
- hsa-miR-940
- hsa-miR-130a-3p
- hsa-miR-3934-5p
- hsa-miR-6724-5p
- hsa-miR-6165
- hsa-miR-378e
- hsa-miR-6773-5p
- hsa-miR-296-5p
- hsa-miR-4514
- hsa-miR-148a-3p
- hsa-miR-4690-5p
- hsa-miR-378i
- hsa-miR-4673
- hsa-miR-130b-3p
- hsa-miR-19a-3p
- hsa-miR-3139
- hsa-miR-28-5p
- hsa-miR-301b-3p
- hsa-miR-708-5p
- hsa-miR-301a-3p
- hsa-miR-6808-5p
- hsa-miR-4487
- hsa-miR-765
- hsa-miR-4638-3p
- hsa-miR-194-3p
- hsa-miR-6893-5p
- hsa-miR-378c
- hsa-miR-1825
- hsa-miR-378d
- hsa-miR-4692
- hsa-miR-6804-3p
- hsa-miR-34c-5p
- hsa-miR-148b-3p
- hsa-miR-4645-5p
- hsa-miR-3928-3p
- hsa-miR-378a-3p
- hsa-miR-4731-5p
- hsa-miR-7851-3p

microRNA set: VPS37B
